embryonic digestive tract development (GO:0048566)
Mus musculus, miEAA, GO Annotations indirect mature

microRNAs (42):
- mmu-miR-1192
- mmu-miR-124-3p
- mmu-miR-1264-3p
- mmu-miR-150-5p
- mmu-miR-155-5p
- mmu-miR-17-5p
- mmu-miR-185-5p
- mmu-miR-1943-5p
- mmu-miR-1a-3p
- mmu-miR-204-5p
- mmu-miR-206-3p
- mmu-miR-20a-5p
- mmu-miR-211-5p
- mmu-miR-26a-5p
- mmu-miR-297b-3p
- mmu-miR-3065-5p
- mmu-miR-3097-3p
- mmu-miR-31-5p
- mmu-miR-329-3p
- mmu-miR-343
- mmu-miR-344d-3p
- mmu-miR-344e-3p
- mmu-miR-3473a
- mmu-miR-362-3p
- mmu-miR-3963
- mmu-miR-410-3p
- mmu-miR-466a-3p
- mmu-miR-466d-3p
- mmu-miR-466e-3p
- mmu-miR-466f-3p
- mmu-miR-466n-3p
- mmu-miR-466q
- mmu-miR-467f
- mmu-miR-467g
- mmu-miR-495-3p
- mmu-miR-543-3p
- mmu-miR-669c-3p
- mmu-miR-669m-3p
- mmu-miR-687
- mmu-miR-694
- mmu-miR-717
- mmu-miR-882
